TAGLN3 (Homo sapiens): relations recorded in MSigDB transcription factor motif sets

TAGLN3 has its expression controlled by ATF2; HLF; HOXA9; LEF1; MEIS1; NFIL3.